Phenotype: vagal lobe
Species: Danio rerio
Database: ZFIN single-gene phenotypes, by affected structure or process
Description: The multi-tissue,  vagal lobe is a large, paired brain stem structure flanking the unpaired facial lobe laterally.  The vagal lobe contains motor and gustatory neurons. While some degree of histological segregation is apparent within the vagal lobe, a clear lamination, as seen in goldfish or carp is absent.
Identifier: ZFA:0000297
Synonyms: LX
Parent terms: is a anatomical entity; is a multi-tissue structure; part of medulla oblongata
Child terms with annotated genes: motor nucleus of vagal nerve (11)
Aspect: zebrafish anatomy

Genes whose perturbation gives this phenotype (3):
- gli2a (GLI family zinc finger 2a): (aplastic) gli2a<ty17a/ty17a> ZDB-PUB-071210-37
- hmx4 (H6 family homeobox 4): (motor neuron decreased amount) rw0Tg + MO1-hmx4 + MO2-hmx4 + MO4-tp53 ZDB-PUB-110519-31
- lfng (LFNG O-fucosylpeptide 3-beta-N-acetylglucosaminyltransferase): (increased amount) WT + MO2-lfng ZDB-PUB-090629-29

Further genes annotated to more specific terms (11):
aldh1a2, capn1a, cep55l, cyp26a1, epb41l5, gli1, gmds, pals1a, prkci, rbm7, rras
